# GOBP_NEGATIVE_REGULATION_OF_RNA_CATABOLIC_PROCESS

Organism: Mus musculus
Source: MSigDB 2026.2.Mm, GO biological process

negative regulation of RNA catabolic process

Members (112):
- Arid5a (AT-rich interaction domain 5A)
- Csde1 (cold shock domain containing E1, RNA binding)
- Vegfa (vascular endothelial growth factor A)
- Tent5c (terminal nucleotidyltransferase 5C)
- Ikbke (inhibitor of kappaB kinase epsilon)
- Tirap (toll-interleukin 1 receptor (TIR) domain-containing adaptor protein)
- Prrc2b (proline-rich coiled-coil 2B)
- Mettl16 (methyltransferase 16, N6-methyladenosine)
- Tent5b (terminal nucleotidyltransferase 5B)
- Larp4b (La ribonucleoprotein 4B)
- Ang4 (angiogenin, ribonuclease A family, member 4)
- Parn (poly(A)-specific ribonuclease (deadenylation nuclease))
- Ybx1 (Y box protein 1)
- Ang5 (angiogenin, ribonuclease A family, member 5)
- Ago2 (argonaute RISC catalytic subunit 2)
- Cryz (crystallin, zeta)
- Fbll1 (fibrillarin-like 1)
- Lrpprc (leucine-rich PPR-motif containing)
- Sgms1os1 (Sgms1 opposite strand transcript 1)
- Apobec1 (apolipoprotein B mRNA editing enzyme, catalytic polypeptide 1)
- Pkp3 (plakophilin 3)
- Slirp (SRA stem-loop interacting RNA binding protein)
- Zfp36 (zinc finger protein 36)
- Tob1 (transducer of ErbB-2.1)
- Ang (angiogenin, ribonuclease, RNase A family, 5)
- Boll (boule homolog, RNA binding protein)
- Hnrnpab (heterogeneous nuclear ribonucleoprotein A/B)
- Mettl3 (methyltransferase 3, N6-adenosine-methyltransferase complex catalytic subunit)
- Pabpc1 (poly(A) binding protein, cytoplasmic 1)
- Cirbp (cold inducible RNA binding protein)
- Secisbp2 (SECIS binding protein 2)
- Nsun2 (NOL1/NOP2/Sun domain family member 2)
- Eif4enif1 (eukaryotic translation initiation factor 4E nuclear import factor 1)
- Igf2bp2 (insulin-like growth factor 2 mRNA binding protein 2)
- Tent2 (terminal nucleotidyltransferase 2)
- Slc11a1 (solute carrier family 11 (proton-coupled divalent metal ion transporters), member 1)
- Mtor (mechanistic target of rapamycin kinase)
- Traf3ip2 (TRAF3 interacting protein 2)
- Tent5a (terminal nucleotidyltransferase 5A)
- Rbm24 (RNA binding motif protein 24)
- Meioc (meiosis specific with coiled-coil domain)
- Rbm10 (RNA binding motif protein 10)
- Adarb2 (adenosine deaminase, RNA-specific, B2)
- Mettl14 (methyltransferase 14, N6-adenosine-methyltransferase subunit)
- Noct (nocturnin)
- Rbm46 (RNA binding motif protein 46)
- Cfap161 (cilia and flagella associated protein 161)
- Prrc2a (proline-rich coiled-coil 2A)
- Myd88 (myeloid differentiation primary response gene 88)
- Mettl4 (methyltransferase 4, N6-adenosine)
- Dnd1 (DND microRNA-mediated repression inhibitor 1)
- Fxr1 (FMR1 autosomal homolog 1)
- Upf3a (UPF3 regulator of nonsense transcripts homolog A (yeast))
- Tent4a (terminal nucleotidyltransferase 4A)
- Thrap3 (thyroid hormone receptor associated protein 3)
- Dhx9 (DExH-box helicase 9)
- Elavl1 (ELAV like RNA binding protein 1)
- Ybx2 (Y box protein 2)
- Paip1 (polyadenylate binding protein-interacting protein 1)
- Elavl4 (ELAV like RNA binding protein 4)
- Naf1 (nuclear assembly factor 1 ribonucleoprotein)
- Dazl (deleted in azoospermia-like)
- Mir466l (microRNA 466l)
- Dhx34 (DExH-box helicase 34)
- Phax (phosphorylated adaptor for RNA export)
- Pkp1 (plakophilin 1)
- Jak2 (Janus kinase 2)
- E2f1 (E2F transcription factor 1)
- Dicer1 (dicer 1, ribonuclease type III)
- Rbm47 (RNA binding motif protein 47)
- Hnrnpu (heterogeneous nuclear ribonucleoprotein U)
- Plxnb2 (plexin B2)
- Rnh1 (ribonuclease/angiogenin inhibitor 1)
- Srsf1 (serine and arginine-rich splicing factor 1)
- Qki (quaking, KH domain containing RNA binding)
- Taf15 (TATA-box binding protein associated factor 15)
- Nicol1 (NELL2 interacting cell ontogeny regulator 1)
- Mapkapk2 (MAP kinase-activated protein kinase 2)
- Tardbp (TAR DNA binding protein)
- Ang2 (angiogenin, ribonuclease A family, member 2)
- Angel2 (angel homolog 2)
- Nrde2 (nrde-2 necessary for RNA interference, domain containing)
- Fam76b (family with sequence similarity 76, member B)
- Rbm38 (RNA binding motif protein 38)
- Traf2 (TNF receptor-associated factor 2)
- Slfn2 (schlafen 2)
- Dhx36 (DEAH-box helicase 36)
- Traf5 (TNF receptor-associated factor 5)
- Tent4b (terminal nucleotidyltransferase 4B)
- Gdnf (glial cell line derived neurotrophic factor)
- Axin2 (axin 2)
- Fus (fused in sarcoma)
- L1td1 (LINE-1 type transposase domain containing 1)
- Zar1 (zygote arrest 1)
- Igf2bp1 (insulin-like growth factor 2 mRNA binding protein 1)
- Mettl1 (methyltransferase 1, tRNA methylguanosine)
- Vip (vasoactive intestinal polypeptide)
- Akt1 (Akt serine/threonine kinase 1)
- Zc3h14 (zinc finger CCCH type containing 14)
- Wdr4 (WD repeat domain 4)
- Igf2bp3 (insulin-like growth factor 2 mRNA binding protein 3)
- Stat3 (signal transducer and activator of transcription 3)
- Dkc1 (dyskeratosis congenita 1, dyskerin)
- Nbas (neuroblastoma amplified sequence)
- A1cf (APOBEC1 complementation factor)
- Syncrip (synaptotagmin binding, cytoplasmic RNA interacting protein)
- Zcchc17 (zinc finger, CCHC domain containing 17)
- Tent5d (terminal nucleotidyltransferase 5D)
- Larp1 (La ribonucleoprotein 1, translational regulator)
- Trdmt1 (tRNA aspartic acid methyltransferase 1)
- Hnrnpa0 (heterogeneous nuclear ribonucleoprotein A0)
- Hnrnpd (heterogeneous nuclear ribonucleoprotein D)

Exact source: GO:1902369
